microRNA set: membranous septum morphogenesis (GO:0003149)
Species: Homo sapiens
Database: miEAA, GO Annotations indirect mature

microRNAs (145):
- hsa-let-7f-2-3p
- hsa-let-7i-5p
- hsa-miR-1-3p
- hsa-miR-101-3p
- hsa-miR-106a-5p
- hsa-miR-106b-5p
- hsa-miR-1185-1-3p
- hsa-miR-1185-2-3p
- hsa-miR-1200
- hsa-miR-1253
- hsa-miR-125b-5p
- hsa-miR-1276
- hsa-miR-130a-3p
- hsa-miR-130b-3p
- hsa-miR-137-3p
- hsa-miR-141-3p
- hsa-miR-142-5p
- hsa-miR-145-5p
- hsa-miR-147a
- hsa-miR-148a-3p
- hsa-miR-153-5p
- hsa-miR-17-5p
- hsa-miR-181c-5p
- hsa-miR-1827
- hsa-miR-186-5p
- hsa-miR-18a-5p
- hsa-miR-1910-3p
- hsa-miR-193a-3p
- hsa-miR-196a-5p
- hsa-miR-196b-5p
- hsa-miR-199a-5p
- hsa-miR-19a-3p
- hsa-miR-19b-1-5p
- hsa-miR-19b-3p
- hsa-miR-200a-3p
- hsa-miR-200c-3p
- hsa-miR-202-5p
- hsa-miR-204-5p
- hsa-miR-20a-5p
- hsa-miR-20b-5p
- hsa-miR-21-5p
- hsa-miR-211-5p
- hsa-miR-216a-5p
- hsa-miR-23a-5p
- hsa-miR-23b-5p
- hsa-miR-2682-5p
- hsa-miR-29b-3p
- hsa-miR-301a-3p
- hsa-miR-301b-3p
- hsa-miR-302b-3p
- hsa-miR-302d-3p
- hsa-miR-3065-5p
- hsa-miR-3200-5p
- hsa-miR-335-5p
- hsa-miR-33a-3p
- hsa-miR-34a-5p
- hsa-miR-34b-5p
- hsa-miR-34c-5p
- hsa-miR-3609
- hsa-miR-3661
- hsa-miR-3666
- hsa-miR-3679-3p
- hsa-miR-3690
- hsa-miR-370-3p
- hsa-miR-372-3p
- hsa-miR-373-3p
- hsa-miR-375-3p
- hsa-miR-378a-3p
- hsa-miR-378b
- hsa-miR-378c
- hsa-miR-378d
- hsa-miR-378e
- hsa-miR-378f
- hsa-miR-378h
- hsa-miR-378i
- hsa-miR-3978
- hsa-miR-409-3p
- hsa-miR-422a
- hsa-miR-4295
- hsa-miR-4316
- hsa-miR-4324
- hsa-miR-4438
- hsa-miR-4446-5p
- hsa-miR-449a
- hsa-miR-449b-5p
- hsa-miR-449c-5p
- hsa-miR-454-3p
- hsa-miR-4649-3p
- hsa-miR-4732-5p
- hsa-miR-4796-3p
- hsa-miR-488-3p
- hsa-miR-495-3p
- hsa-miR-5009-5p
- hsa-miR-505-3p
- hsa-miR-510-3p
- hsa-miR-515-5p
- hsa-miR-519a-3p
- hsa-miR-519b-3p
- hsa-miR-519c-3p
- hsa-miR-519d-3p
- hsa-miR-519e-5p
- hsa-miR-520a-3p
- hsa-miR-526b-3p
- hsa-miR-544b
- hsa-miR-548ah-5p
- hsa-miR-548c-3p
- hsa-miR-548u
- hsa-miR-551b-5p
- hsa-miR-5590-3p
- hsa-miR-5688
- hsa-miR-570-3p
- hsa-miR-574-5p
- hsa-miR-582-5p
- hsa-miR-590-5p
- hsa-miR-595
- hsa-miR-606
- hsa-miR-610
- hsa-miR-619-3p
- hsa-miR-630
- hsa-miR-631
- hsa-miR-6511a-5p
- hsa-miR-655-3p
- hsa-miR-6758-3p
- hsa-miR-6758-5p
- hsa-miR-6770-5p
- hsa-miR-6777-3p
- hsa-miR-6806-5p
- hsa-miR-6808-5p
- hsa-miR-6818-5p
- hsa-miR-6826-3p
- hsa-miR-6832-3p
- hsa-miR-6832-5p
- hsa-miR-6856-5p
- hsa-miR-6867-5p
- hsa-miR-6893-5p
- hsa-miR-7151-3p
- hsa-miR-7159-5p
- hsa-miR-7161-5p
- hsa-miR-7162-3p
- hsa-miR-7849-3p
- hsa-miR-8058
- hsa-miR-9-5p
- hsa-miR-92a-3p
- hsa-miR-93-5p
- hsa-miR-940
